Organism: Arabidopsis thaliana
Source: AGRIS AtRegNet

Unconfirmed direct targets, activated, PMID 25265867 (1):
- VND7 (vascular related NAC-domain protein 7)

Transcription factor: AT1G68810
